terminal cisterna
Gallus gallus, Gene Ontology annotations

The portion of sarcoplasmic reticulum devoted to calcium ion storage and calcium ion release.

Identifier: GO:0014802
Parent terms: is a endoplasmic reticulum subcompartment; part of sarcoplasmic reticulum
Aspect: cellular component
Evidence codes: IBA biological aspect of ancestor; IDA direct assay

Genes annotated directly (1):
- CASQ2 (calsequestrin 2): is active in, IBA | located in, IDA (part of skeletal muscle tissue) PMID:9857007
